# negative regulation of skeletal muscle tissue development (GO:0048642)

Organism: Mus musculus
Source: miEAA, GO Annotations indirect mature

microRNAs (23):
- mmu-let-7b-5p
- mmu-miR-129-5p
- mmu-miR-130b-3p
- mmu-miR-181a-5p
- mmu-miR-181b-5p
- mmu-miR-1896
- mmu-miR-1898
- mmu-miR-1b-5p
- mmu-miR-29b-2-5p
- mmu-miR-3064-5p
- mmu-miR-3085-3p
- mmu-miR-30e-5p
- mmu-miR-3102-5p
- mmu-miR-466b-3p
- mmu-miR-466c-3p
- mmu-miR-466m-3p
- mmu-miR-466o-3p
- mmu-miR-466p-3p
- mmu-miR-466q
- mmu-miR-5101
- mmu-miR-669n
- mmu-miR-7b-5p
- mmu-miR-9-5p
